periodontitis
Homo sapiens, Harmonizome dataset GWASdb SNP-Phenotype Associations

Inflammation and loss of connective tissues supporting or surrounding the teeth. This may involve any part of the PERIODONTIUM. Periodontitis is currently classified by disease progression (CHRONIC PERIODONTITIS; AGGRESSIVE PERIODONTITIS) instead of age of onset. (From 1999 International Workshop for a Classification of Periodontal Diseases and Conditions, American Academy of Periodontology) (Experimental Factor Ontology, EFO_0000649)

Link: http://jjwanglab.org/gwasdb/gwasdb2/gwasdb2/go_trait/HP:0000704
Set type: phenotype
Association: gene-phenotype associations by manual GWAS curation
Measurement: genetic association by data aggregation from genome-wide association and other genetic association studies

Genes (44):
GLT6D1, ADGRE1, NKAIN2, BIRC5, LBP, WDR73, TIMP2, THSD4, IGF2R, ROBO2, ACTN2, CSMD1, ST20, ERC2, ACTN1, ROCK1P1, SCN2A, LRP1B, ZNF579, ETNK2, PSMA8, KCNJ16, RBFOX1, ERGIC1, TGIF1,
CCDC13, NLGN1, NPAP1, HYCC1, KDM4B, NKAIN3, GRIK1, ABCA1, GPN1, IQSEC1, FOXA1, SMURF2, ITGA8, PTPRT, CDH13, FAM135B, HS6ST2, HLA-DOA, STARD8
